lipoprotein metabolic process (GO:0042157)
Homo sapiens, miEAA, GO Annotations indirect mature

microRNAs (102):
hsa-miR-5586-3p, hsa-miR-493-5p, hsa-miR-759, hsa-miR-5196-5p, hsa-miR-4801, hsa-miR-3672, hsa-miR-335-5p, hsa-miR-27b-3p, hsa-miR-155-5p, hsa-miR-372-5p, hsa-miR-1914-3p, hsa-miR-3180, hsa-miR-661, hsa-miR-21-5p, hsa-miR-4469, hsa-miR-4747-5p, hsa-miR-6734-5p, hsa-miR-4690-3p, hsa-miR-6894-3p, hsa-miR-24-3p, hsa-miR-4284, hsa-miR-4266, hsa-miR-1285-3p, hsa-miR-4433b-3p, hsa-miR-373-5p,
hsa-miR-7977, hsa-miR-186-3p, hsa-miR-3613-3p, hsa-miR-889-3p, hsa-miR-423-5p, hsa-miR-196a-3p, hsa-miR-6867-5p, hsa-miR-612, hsa-miR-3689b-3p, hsa-miR-2276-5p, hsa-miR-30c-5p, hsa-miR-3187-5p, hsa-miR-590-5p, hsa-miR-4751, hsa-miR-4698, hsa-miR-4711-3p, hsa-miR-5189-5p, hsa-miR-5685, hsa-miR-383-3p, hsa-miR-590-3p, hsa-miR-6892-3p, hsa-miR-1294, hsa-miR-873-3p, hsa-miR-6852-5p, hsa-miR-4271,
hsa-miR-3689a-3p, hsa-miR-6864-3p, hsa-miR-574-5p, hsa-miR-4316, hsa-miR-5699-5p, hsa-miR-6779-5p, hsa-miR-4728-5p, hsa-miR-3120-5p, hsa-let-7c-3p, hsa-miR-4719, hsa-miR-4323, hsa-miR-6738-5p, hsa-miR-651-5p, hsa-miR-98-5p, hsa-miR-2054, hsa-miR-30e-5p, hsa-miR-149-3p, hsa-miR-3689c, hsa-miR-646, hsa-miR-371b-5p, hsa-miR-616-5p, hsa-miR-6783-5p, hsa-miR-7154-3p, hsa-miR-3942-3p, hsa-miR-3116,
hsa-miR-6799-5p, hsa-miR-27a-3p, hsa-miR-122-5p, hsa-miR-30b-3p, hsa-miR-4731-3p, hsa-miR-6860, hsa-miR-4725-3p, hsa-miR-5194, hsa-miR-4797-5p, hsa-miR-642a-5p, hsa-let-7a-2-3p, hsa-miR-7106-5p, hsa-let-7g-3p, hsa-miR-1273h-5p, hsa-miR-6883-5p, hsa-miR-4733-5p, hsa-miR-6888-3p, hsa-miR-3196, hsa-miR-3184-5p, hsa-miR-371a-5p, hsa-miR-3180-3p, hsa-miR-6785-5p, hsa-miR-513a-5p, hsa-miR-6780b-5p, hsa-miR-6514-3p,
hsa-miR-6816-5p, hsa-miR-6780a-5p
